# Phospholipid Biosynthesis

Organism: Rattus norvegicus
Source: SMPDB, Enrichment Map gene sets
Note: members projected from human orthologs

Genes (21):
Agpat1, Cdipt, Cds1, Chka, Crls1, Dgka, Gpam, Gpd1, Gpd2, Lypla1, Pcyt1a, Pgs1, Phospho1, Pisd, Pla2g15, Pla2g2d, Pld2, Plpp1, Ptdss1, Ptdss2, Ptpmt1

Identifier: SMP0000025
